Organism: Homo sapiens
Source: Human Reference Atlas ASCT+B tables
Organ: pancreas

Gene markers (1):
- Actin, smooth muscle

Cell type: Smooth muscle cell, pancreas
Located in: Hepatopancreatic sphincter (Sphincter of Oddi); Papilla of Santorini
